Organism: Drosophila melanogaster
Source: FlyEnrichr library GO Biological Process 2018
Set type: genes annotated to a Gene Ontology biological process

Genes (52):
- Act42A (Actin 42A)
- Act57B (Actin 57B)
- Act5C (Actin 5C)
- Act79B (Actin 79B)
- Act87E (Actin 87E)
- Act88F (Actin 88F)
- Actn (alpha actinin)
- alpha-Cat (alpha Catenin)
- Ank (Ankyrin)
- Arp1 (Actin-related protein 1)
- Arp10 (Actin-related protein 10)
- Arp2 (Actin-related protein 2)
- Arp3 (Actin-related protein 3)
- Arp53D (Actin-related protein 53D)
- BRWD3 (BRWD3)
- by (blistery)
- Cdc42 (Cell division cycle 42)
- CG14995 (uncharacterized protein)
- CG15208 (uncharacterized protein)
- CG30183 (uncharacterized protein)
- Dg (Dystroglycan)
- dop (drop out)
- ena (enabled)
- Fak (Focal adhesion kinase)
- Hem (HEM-protein)
- Ilk (Integrin linked kinase)
- jub (Ajuba LIM protein)
- mael (maelstrom)
- mbc (myoblast city)
- mbt (mushroom bodies tiny)
- Moe (Moesin)
- Msp300 (Muscle-specific protein 300 kDa)
- Nct (Nicastrin)
- ninaC (neither inactivation nor afterpotential C)
- Orc6 (Origin recognition complex subunit 6)
- ovo (ovo)
- p130CAS (p130CAS)
- Pax (Paxillin)
- Psn (Presenilin)
- Pten (Phosphatase and tensin homolog)
- RanBPM (Ran-binding protein M)
- rhea (rhea)
- RhoL (Rho-like)
- rib (ribbon)
- Sb (Stubble)
- Scgdelta (Sarcoglycan delta)
- scra (scraps)
- Synd (Syndapin)
- Synj (Synaptojanin)
- tilB (touch insensitive larva B)
- trbd (trabid)
- Vinc (Vinculin)

Gene list: cytoskeleton organization (GO:0007010)
